# voltage-gated monoatomic anion channel activity

Organism: Arabidopsis thaliana
Source: Gene Ontology annotations
Aspect: molecular function
Evidence codes: IBA biological aspect of ancestor; IDA direct assay; IEA electronic annotation; IGI genetic interaction; IMP mutant phenotype; ISS sequence or structural similarity

Enables the transmembrane transfer of an anion by a voltage-gated channel. An anion is a negatively charged ion. A voltage-gated channel is a channel whose open state is dependent on the voltage across the membrane in which it is embedded.

Genes annotated directly (10):
- AT1G20816 (outer envelope pore-like protein): enables, IEA; ISS
- AT1G76405 (outer envelope pore 21B-like protein): enables, IEA; ISS
- AT3G27930 (beta-galactosidase): enables, IGI with SGD:S000005000 PMID:27811077
- OZS1 (C4-dicarboxylate transporter/malic acid transport protein): enables, IDA PMID:20385816; IEA
- SLAH3 (SLAC1 homologue 3): enables, IDA PMID:27397895; IEA
- VDAC1 (voltage dependent anion channel 1): enables, IMP PMID:19326079; IEA; IBA
- VDAC2 (voltage dependent anion channel 2): enables, IMP PMID:19326079; IEA; IBA
- VDAC3 (voltage dependent anion channel 3): enables, IMP PMID:19326079; IDA PMID:25686492; IEA; IBA
- VDAC4 (voltage dependent anion channel 4): enables, IMP PMID:19326079; IEA; IBA
- VDAC5 (voltage dependent anion channel 5): enables, IEA; IBA

Genes annotated directly: enables, IEA (4):
SLAH1 SLAH2 AT5G37610 SLAH4

Further genes annotated to more specific terms (7):
AT2G45870, CLC-B, AT5G33280, AT3G61320, CLC-A, CLC-D, CLC-C

Identifier: GO:0008308
Parent terms: is a voltage-gated monoatomic ion channel activity; is a monoatomic anion channel activity
Child terms with annotated genes: voltage-gated chloride channel activity (7)
